GO term: kinetochore
Species: Caenorhabditis elegans
Database: Gene Ontology annotations
Description: A multisubunit complex that is located at the centromeric region of DNA and provides an attachment point for the spindle microtubules.
Identifier: GO:0000776
Synonyms: condensed chromosome kinetochore; condensed nuclear chromosome kinetochore
Parent terms: is a intracellular membraneless organelle; is a supramolecular complex; part of condensed chromosome, centromeric region
Child terms with annotated genes: outer kinetochore (15); RZZ complex (3)
Aspect: cellular component
Evidence codes: IBA biological aspect of ancestor; IDA direct assay; IEA electronic annotation; IMP mutant phenotype; ISS sequence or structural similarity; NAS non-traceable author statement; TAS traceable author statement

Genes annotated directly (40):
- dhc-1 (Dynein heavy chain, cytoplasmic): located in, IDA PMID:18765790; IEA
- lis-1 (Lissencephaly-1 homolog): is active in, IBA | located in, IDA PMID:15331665
- npp-10 (Nuclear pore complex protein Nup98): located in, IMP (existence overlaps mitotic cell cycle) PMID:22238360
- knl-1 (Outer kinetochore KNL1 complex subunit knl-1): located in, IDA PMID:14522947; IDA PMID:18765790; IDA (part of oocyte) PMID:20729837; IDA PMID:22331849; 3 more
- cls-2 (Protein CLASP-2;TOG domain-containing protein): is active in, IBA | located in, IDA PMID:15854912; IDA (part of oocyte) PMID:20729837; IDA PMID:22613359
- klp-7 (Kinesin-like protein): located in, IDA (existence starts and ends during meiosis I) PMID:26370499
- bub-1 (Mitotic checkpoint serine/threonine-protein kinase bub-1): is active in, IBA | located in, IDA (existence overlaps prophase; existence overlaps mitotic metaphase; existence overlaps mitotic prometaphase) PMID:11402065; IDA PMID:15331665; IDA PMID:18765790; IDA (part of oocyte) PMID:20729837; 4 more
- san-1 (BUB1 N-terminal domain-containing protein): is active in, IBA | located in, IDA PMID:14605367
- zyg-9 (Zygote defective protein 9): is active in, IBA | located in, IDA PMID:9606208
- czw-1 (Centromere/kinetochore protein zw10 homolog): located in, IDA PMID:24231804
- hcp-1 (HoloCentric chromosome binding Protein): located in, IDA PMID:10545493; IDA PMID:15371539; IDA PMID:18765790; IDA (part of oocyte) PMID:20729837
- ndc-80 (Kinetochore protein ndc-80): located in, IDA PMID:18765790; IDA (part of oocyte) PMID:20729837
- rack-1 (Small ribosomal subunit protein RACK1): located in, IDA PMID:19158384
- rod-1 (Kinetochore-associated protein rod-1): located in, IDA PMID:24231804
- kbp-5 (KNL (kinetochore null) Binding Protein): located in, IDA PMID:15371340; NAS PMID:23979716
- hcp-4 (HoloCentric chromosome binding Protein): located in, IMP (existence overlaps WBls:0000006; existence overlaps mitotic cell cycle) PMID:11402065
- kbp-4 (KNL (kinetochore null) Binding Protein): located in, IDA PMID:15371340; IDA PMID:18765790
- mel-28 (Protein mel-28): located in, IDA (existence overlaps mitotic prophase; existence overlaps mitotic metaphase; existence overlaps mitotic anaphase) PMID:16950114; IMP (existence overlaps mitotic cell cycle) PMID:22238360
- npp-15 (Nuclear pore complex protein 15): located in, IMP (existence overlaps mitotic cell cycle) PMID:22238360
- pch-2 (Putative pachytene checkpoint protein 2): located in, IDA PMID:26527744
- tac-1 (Transforming acid coiled-coil-containing protein 1): located in, IDA PMID:12956952
- ska-1 (SKA complex subunit 1): located in, IDA PMID:23085020
- bub-3 (Mitotic checkpoint protein bub-3): is active in, IBA | located in, NAS PMID:24567362; ISS
- spat-1 (Protein aurora borealis): located in, IDA PMID:20823068
- knl-3 (Kinetochore NuLl): located in, IDA PMID:15371340; NAS PMID:17129783; IDA PMID:18765790; IDA (part of oocyte) PMID:20729837
- kbp-3 (Kinetochore-binding protein 3): located in, IDA PMID:15371340; IDA PMID:18765790
- dnc-1 (Dynactin subunit 1;Dynein associated protein domain-containing protein): is active in, IBA | located in, IDA PMID:9778526
- ebp-2 (Calponin homology domain-containing protein): located in, IDA PMID:16054029
- sys-1 (Beta-catenin homolog sys-1): located in, IDA PMID:35196020
- hcp-2 (HoloCentric chromosome binding Protein): located in, IDA PMID:15854912; IDA PMID:18765790
- npp-23 (WD_REPEATS_REGION domain-containing protein): located in, IMP (existence overlaps mitotic cell cycle) PMID:22238360
- kbp-1 (KNL (kinetochore null) Binding Protein): located in, IDA PMID:15371340; NAS PMID:17129783
- spdl-1 (Spindly-like protein spdl-1): located in, IDA PMID:18765790; IDA PMID:18936247; TAS PMID:19468067
- zwl-1 (Protein zwilch homolog): located in, IDA (part of oocyte) PMID:20729837; IDA PMID:24231804
- knl-2 (Kinetochore null protein 2): located in, IDA PMID:17339379; IDA PMID:18765790
- dnc-2 (putative dynactin subunit 2): located in, IDA PMID:18765790
- him-10 (Kinetochore protein Nuf2 homolog): located in, IDA PMID:11402066; IEA
- hcp-3 (Histone H3-like centromeric protein hcp-3): is active in, IBA | located in, IMP (existence overlaps WBls:0000006; existence overlaps mitotic cell cycle) PMID:11402065
- mis-12 (uncharacterized protein): located in, IDA PMID:15371340; NAS PMID:17129783; IDA PMID:18765790
- kbp-2 (Mediator of RNA polymerase II transcription subunit 21): located in, IDA PMID:15371340; NAS PMID:17129783

Genes annotated directly: is active in, IBA (22):
nud-2, cpar-1, air-1, T04H1.5, wdr-5.2, his-74, his-69, plk-2, his-72, cls-1, cls-3, wdr-5.3, his-70, bir-2, F20D6.9, bir-1, ZC155.2, air-2, his-71, F54A3.2, plk-1, plk-3

Complexes and other annotated entities (5):
- Mitotic checkpoint complex, Mad-1-Mad-2-Bub-1-Bub-3 subcomplex: located in, NAS PMID:24567362
- Mitotic spindle assembly checkpoint mad-1-mad-2 complex: located in, IDA PMID:24567362
- Kinetochore Mis12 complex: located in, NAS PMID:17129783
- Knl1-Zwint1 complex: located in, NAS PMID:23979716
- RZZ complex: located in, IDA PMID:24231804

Further genes annotated to more specific terms (4):
- him-1 (Structural maintenance of chromosomes protein 1)
- scc-1 (Sister chromatid cohesion protein 1)
- scc-3 (Cohesin subunit scc-3)
- smc-3 (Structural maintenance of chromosomes protein 3)
